Gene set: MAP7
Species: Homo sapiens
Database: Enrichr library BioPlex 2017
Set type: proteins that physically interact with the named protein or belong to its complex
Resource: http://bioplex.hms.harvard.edu/

Genes (12):
APP, CAMK2D, CARNMT1, CHRNA9, CTDSP2, IL17RA, KBTBD7, PCDH20, PCDHA4, PCDHB11, PCDHGA5, ZNRD2
